Organism: Homo sapiens
Source: Harmonizome dataset GO Biological Process Annotations 2015
Set type: biological process

Genes (30):
- ACR (acrosin)
- ADCYAP1 (adenylate cyclase activating polypeptide 1)
- ADCYAP1R1 (ADCYAP receptor type I)
- ADORA2A (adenosine A2a receptor)
- ADORA2B (adenosine A2b receptor)
- ADORA3 (adenosine A3 receptor)
- ADRB1 (adrenoceptor beta 1)
- ADRB2 (adrenoceptor beta 2)
- ADRB3 (adrenoceptor beta 3)
- AVPR2 (arginine vasopressin receptor 2)
- CALCR (calcitonin receptor)
- CAP1 (cyclase associated actin cytoskeleton regulatory protein 1)
- CAP2 (cyclase associated actin cytoskeleton regulatory protein 2)
- CRHR1 (corticotropin releasing hormone receptor 1)
- DRD1 (dopamine receptor D1)
- DRD5 (dopamine receptor D5)
- EDNRA (endothelin receptor type A)
- FSHR (follicle stimulating hormone receptor)
- GHRHR (growth hormone releasing hormone receptor)
- GIPR (gastric inhibitory polypeptide receptor)
- GLP1R (glucagon like peptide 1 receptor)
- GNAL (G protein subunit alpha L)
- LHCGR (luteinizing hormone/choriogonadotropin receptor)
- NTRK1 (neurotrophic receptor tyrosine kinase 1)
- NTRK2 (neurotrophic receptor tyrosine kinase 2)
- P2RY11 (purinergic receptor P2Y11)
- PRKCA (protein kinase C alpha)
- RAF1 (Raf-1 proto-oncogene, serine/threonine kinase)
- TSHR (thyroid stimulating hormone receptor)
- VIPR2 (vasoactive intestinal peptide receptor 2)

Set: activation of adenylate cyclase activity
Any process that initiates the activity of the inactive enzyme adenylate cyclase. (Gene Ontology, GO_0007190)
Link: http://amigo.geneontology.org/amigo/term/GO:0007190
